Abnormal Sperm Mitochondrial Sheath Morphology MP:0009832
Mus musculus, Enrichr library MGI Mammalian Phenotype Level 4 2024

Set type: genes associated with a phenotype
Resource: http://www.informatics.jax.org/

Genes (38):
Cnot7 Actl7b Fbxo24 Nectin2 Mns1 Ddhd1 Arl2bp Osbp2 Dlec1 Cfap69 Rpl39l Lrrc46 Smap2 Dnah2 Slc9a8 Drc7 Golga2 Bcorl1 Galnt3 Nsun7 Pick1 Slc26a8 Cfap44 Odf1 Gopc
Dpy19l2 Pfn4 Lrp8 Bmi1 Gk2 Cox7b2 AU040320 Gpx4 Cep78 Cfap65 Tmf1 Rxrb Tsks
